kinase activity (GO:0016301)
Saccharomyces cerevisiae, YeastEnrichr library GO Molecular Function 2018

Set type: genes annotated to a Gene Ontology molecular function

Genes (157):
THI22 FMP48 PKH3 YEF1 GUT1 TPK3 CLN3 YPL150W CLB6 ERG8 COQ8 THI21 PBS2 SAT4 HRK1 ARG2 KIN4 UTR1 PGK1 PSK1 ALK1 KIN2 ALK2 KNS1 RAD53
YCK1 KCS1 KIN3 TDA1 URK1 MEK1 YGK3 PTK1 MET14 SAK1 SNF1 CMK1 RCK2 LCB4 FUR1 CKA1 KCC4 CLN1 ARG82 TRA1 IME2 SKM1 CAB1 PRK1 RBK1
PTK2 GAL3 MCK1 FUS3 HSL1 AKL1 CLN2 KIN82 PRR1 CKI1 TDA10 KIN28 DGK1 ISR1 BUB1 STE11 NNK1 VTC4 YDR248C STE20 CLB2 YPK2 PKP1 CLB1 CAB4
TEL1 GAL1 RIO2 SWE1 SEC59 NRK1 KSP1 ARO1 DAK1 FPK1 MKK1 KSS1 TOS3 FMN1 DAK2 THI6 BCK1 CLB5 ARK1 CLA4 RCK1 VIP1 SPS1 TOR1 GCN2
CMK2 YAK1 THI20 MPS1 CDC5 YFH7 PIK1 SSK22 HRR25 CLB4 IRE1 PHO85 CTK1 BUD16 FRK1 SKS1 ERG12 ARG5 KIC1 DBF2 YCK3 PKP2 BUD17 RIO1 TPK1
RIM11 GIN4 PRR2 MAD3 VPS34 POS5 VHS1 IKS1 ATG1 SSN3 CDC28 PKH2 LCB5 SLT2 DUN1 MEC1 EKI1 TOR2 CAB5 CDC15 TPK2 ELM1 IPK1 RIM15 HAL5
YCK2 DAS2 IPL1 CLB3 KIN1 SKY1 STT4
